# hsa-miR-1537

Organism: Homo sapiens
Source: Harmonizome dataset TargetScan Predicted Nonconserved microRNA Targets
Set type: microRNA
Association: target gene-microRNA associations predicted using nonconserved miRNA seed sequences
Measurement: association by computational motif search

microRNA 1537. microRNAs (miRNAs) are short (20-24 nt) non-coding RNAs that are involved in post-transcriptional regulation of gene expression in multicellular organisms by affecting both the stability and translation of mRNAs. miRNAs are transcribed by RNA polymerase II as part of capped and polyadenylated primary transcripts (pri-miRNAs) that can be either protein-coding or non-coding. The primary transcript is cleaved by the Drosha ribonuclease III enzyme to produce an approximately 70-nt stem-loop precursor miRNA (pre-miRNA), which is further cleaved by the cytoplasmic Dicer ribonuclease to generate the mature miRNA and antisense miRNA star (miRNA*) products. The mature miRNA is incorporated into a RNA-induced silencing complex (RISC), which recognizes target mRNAs through imperfect base pairing with the miRNA and most commonly results in translational inhibition or destabilization of the target mRNA. The RefSeq represents the predicted microRNA stem-loop. [provided by RefSeq, Sep 2009] (NCBI Entrez Gene Database, 100302139)

Genes (64):
GIT2, FBLN5, SPC25, EVL, PTTG1IP, STXBP5, UPF3A, KLC2, SNX8, SYNJ2, GADL1, EIF2AK3, MIF, RIMBP2, SLC23A3, RPL26L1, KCNJ8, DOCK10, ARL3, WDR47, TNFSF15, ADRA1A, USP37, TSC1, SPATA31C2,
SPATA31C1, TOP2B, TNPO1, CAPN2, UQCC6, STRADA, TMEM213, MANBAL, EREG, ADAM10, LSS, TRMT11, ZMAT3, NSMAF, CXCR2, GATC, LSG1, MPHOSPH8, MAU2, CPSF7, ANKS1B, WDR5B, ETV1, TARP, FNTA,
MEOX2, GRSF1, N4BP2L2, NFIB, ARPP19, KLF11, DBX2, GNAQ, TUBB3, RAB27B, TGM2, SHISAL2B, ATF2, RPL13

Link: http://www.targetscan.org/cgi-bin/targetscan/vert_70/targetscan.cgi?mirg=hsa-miR-1537
